Organism: Homo sapiens
Source: GenCC gene-disease validity submissions

Genes (1):
- ZCCHC8 (zinc finger CCHC-type containing 8): moderate (autosomal dominant, ClinGen) PMID:24309898 PMID:31488579; limited (unknown, Labcorp Genetics (formerly Invitae)) PMID:31488579

Disease: pulmonary fibrosis and/or bone marrow failure, telomere-related, 5
Identifier: MONDO:0032865
